microRNA set: Atg12 transferase activity (GO:0019777)
Species: Mus musculus
Database: miEAA, GO Annotations indirect mature

microRNAs (14):
- mmu-miR-466f-3p
- mmu-miR-7013-3p
- mmu-miR-669c-3p
- mmu-miR-6951-3p
- mmu-miR-467f
- mmu-miR-466i-3p
- mmu-miR-129-5p
- mmu-miR-466q
- mmu-miR-466o-3p
- mmu-miR-7116-3p
- mmu-miR-329-3p
- mmu-miR-7078-3p
- mmu-miR-362-3p
- mmu-miR-466m-3p
